Organism: Homo sapiens
Source: Enrichr library PFOCR Pathways 2023
Set type: genes read from a pathway figure of a published paper
Resource: https://pfocr.wikipathways.org/

Genes (12):
ATM ATR BRCA1 BRCA2 MRE11 RAD17 RAD50 RAD51 XRCC1 XRCC2 XRCC3 XRCC4

Set: PMC4382101 F1
Study: PMC4382101
